Disease: Mycoplasma-Induced Stevens-Johnson Syndrome
Species: Homo sapiens
Database: DisGeNET, curated associations
UMLS: C3658301
Class: Disease or Syndrome

Associated genes (29):
- PARP1 (poly(ADP-ribose) polymerase 1): score 0.30; CTD; 1 papers
- ALB (albumin): score 0.30; CTD; 1 papers
- CAV1 (caveolin 1): score 0.30; CTD; 1 papers
- CSF3 (colony stimulating factor 3): score 0.30; CTD; 1 papers
- CTNNB1 (catenin beta 1): score 0.30; CTD; 1 papers
- EP300 (EP300 lysine acetyltransferase): score 0.30; CTD; 1 papers
- HLA-A (major histocompatibility complex, class I, A): score 0.30; CTD; 0 papers
- HLA-B (major histocompatibility complex, class I, B): score 0.30; CTD; 9 papers
- HLA-C (major histocompatibility complex, class I, C): score 0.30; CTD; 1 papers
- IFNA2 (interferon alpha 2): score 0.30; CTD; 1 papers
- IFNG (interferon gamma): score 0.30; CTD; 1 papers
- MIF (macrophage migration inhibitory factor): score 0.30; CTD; 1 papers
- NEDD4 (NEDD4 E3 ubiquitin protein ligase): score 0.30; CTD; 1 papers
- NOS2 (nitric oxide synthase 2): score 0.30; CTD; 1 papers
- NUCB1 (nucleobindin 1): score 0.30; CTD; 1 papers
- PML (PML nuclear body scaffold): score 0.30; CTD; 1 papers
- PSMC5 (proteasome 26S subunit, ATPase 5): score 0.30; CTD; 1 papers
- PTGER3 (prostaglandin E receptor 3): score 0.30; CTD; 1 papers
- PTGIS (prostaglandin I2 synthase): score 0.30; CTD; 1 papers
- RB1 (RB transcriptional corepressor 1): score 0.30; CTD; 1 papers
- VCP (valosin containing protein): score 0.30; CTD; 1 papers
- CUL4A (cullin 4A): score 0.30; CTD; 1 papers
- CUL1 (cullin 1): score 0.30; CTD; 1 papers
- ELMO1 (engulfment and cell motility 1): score 0.30; CTD; 1 papers
- RBX1 (ring-box 1): score 0.30; CTD; 1 papers
- CELF2 (CUGBP Elav-like family member 2): score 0.30; CTD; 1 papers
- COPS5 (COP9 signalosome subunit 5): score 0.30; CTD; 1 papers
- FBXO6 (F-box protein 6): score 0.30; CTD; 1 papers
- DERL1 (derlin 1): score 0.30; CTD; 1 papers
